# P05915 Opioid proenkephalin pathway

Organism: Rattus norvegicus
Source: miEAA, miRWalk Pathways mature

microRNAs (3):
rno-miR-128-3p rno-miR-146a-5p rno-miR-290
